Airway Obstruction
Homo sapiens, DisGeNET, all sources

UMLS: C0001883
Class: Disease or Syndrome

Score 0.3 or more (3):
PLAT, PTGFR, TFPI

Score 0.1 to 0.3 (1):
COPD

Score below 0.1, mostly text-mined (106):
FEV, IL4, SERPING1, SERPINA1, TGFB1, TNF, IFNG, CXCL8, LEP, MMP1, MMP9, CCL5, SPP1, BRD4, TSLP, PLF, ABO, ADORA1, ADRB2, ALDH2, ALOX12, ALOX15, AOC2, ARG2, ATP12A,
CALML3, CASP10, CD14, CD40LG, CD69, CFTR, CHI3L1, CHRNA1, CCR4, CCR8, CRP, CTNNB1, ACE, DNASE1, DPH1, EDN1, EDNRA, EDNRB, ELF3, ELN, ESR1, F12, GH1, GLA, CXCR3,
HMOX1, IGHE, IL5, IL10, IL13, IL15, CXCL10, INSRR, IRF6, IRF7, KCNMB1, KNG1, LCN2, MMP8, MTR, MUC5AC, NFE2L2, SERPINE1, PLAAT4, RNASE3, CCL11, CCL17, CCL22, CX3CL1, SDC1,
SNAI1, STAT6, TFRC, TIMP1, TSC1, TSC2, VEGFA, TRPV1, CSRP3, ALKBH1, TRPA1, ADAMTS3, FAM13A, CAP1, COTL1, SIRT1, PADI4, RIGI, FOXP3, MYDGF, CA10, ROBO3, HHIP, IL25, IL33,
SLC26A9, MIR142, MIR210, MIR223, MIR92B, DINOL
